Organism: Danio rerio
Source: Gene Ontology annotations
Aspect: biological process
Evidence codes: IBA biological aspect of ancestor; IEA electronic annotation; ISS sequence or structural similarity

Genes annotated directly (2):
- mturn (maturin, neural progenitor differentiation regulator homolog (Xenopus)): involved in, ISS; IBA
- pithd1 (PITH (C-terminal proteasome-interacting domain of thioredoxin-like) domain containing 1): involved in, ISS; IBA; IEA

GO term: positive regulation of megakaryocyte differentiation
Any process that activates or increases the frequency, rate or extent of megakaryocyte differentiation.
Identifier: GO:0045654
Synonyms: up regulation of megakaryocyte differentiation; up-regulation of megakaryocyte differentiation; upregulation of megakaryocyte differentiation
Parent terms: is a positive regulation of myeloid cell differentiation; is a regulation of megakaryocyte differentiation
Regulates: positively regulates megakaryocyte differentiation
